Organism: Candida dubliniensis CD36
Source: Gene Ontology annotations
Aspect: biological process
Evidence codes: IEA electronic annotation

Genes annotated directly (1):
- CD36_45860 (uncharacterized protein): acts upstream of or within, IEA

Further genes annotated to more specific terms (5):
POR1, CD36_70480, GEF2, CD36_84300, CD36_64780

GO term: monoatomic anion transport
The directed movement of a monoatomic anion, into, out of or within a cell, or between cells, by means of some agent such as a transporter or pore. Monatomic anions (also called simple anions) are negatively charged ions consisting of exactly one atom.
Identifier: GO:0006820
Parent terms: is a monoatomic ion transport
Child terms with annotated genes: chloride transport (3); monoatomic anion transmembrane transport (2)
